Organism: Homo sapiens
Source: Alliance of Genome Resources disease annotations
Evidence codes: IAGP association of genotype and phenotype

Associated genes (1):
- VAX1 (ventral anterior homeobox 1): implicated, IAGP

Disease: syndromic microphthalmia 11
A syndromic microphthalmia characterized by microphthalmia, cleft lip and palate, and agenesis of the corpus callosum that has material basis in homozygous or compound heterozygous mutation in VAX1 on chromosome 10q25.3.
Identifier: DOID:0111804
Synonyms: MCOPS11; VAX1-RELATED CONDITION
Parent terms: is a syndromic microphthalmia
